Organism: Bos taurus
Source: Gene Ontology annotations
Aspect: cellular component
Evidence codes: ISS sequence or structural similarity

Genes annotated directly (1):
- SERPINA5 (serpin family A member 5): part of, ISS

GO term: protein C inhibitor-coagulation factor V complex
A heterodimeric protein complex that contains protein C inhibitor (SERPINA5) and coagulation factor V (F5); formation of the complex inhibits the serine protease activity of coagulation factor V.
Identifier: GO:0097181
Synonyms: PCI-coagulation factor V complex; plasma serine protease inhibitor-coagulation factor V complex; protein C inhibitor-F5 complex; serpin A5-coagulation factor V complex; SERPINA5-coagulation factor V complex
Parent terms: is a serine protease inhibitor complex
